Gene set: ATG17
Organism: Saccharomyces cerevisiae
Source: YeastEnrichr library PPI Hubs BioGRID 2018
Set type: interaction partners of the named gene

Genes (129):
- ADY3 (Ady3p)
- AFR1 (Afr1p)
- AIR1 (TRAMP complex RNA-binding subunit)
- ALT1 (alanine transaminase ALT1)
- APL6 (AP-3 complex subunit beta)
- ATG1 (serine/threonine protein kinase ATG1)
- ATG11 (autophagy protein ATG11)
- ATG12 (Atg12p)
- ATG13 (serine/threonine protein kinase regulatory subunit ATG13)
- ATG17 (protein kinase regulatory subunit ATG17)
- ATG29 (Atg29p)
- ATG31 (Atg31p)
- ATG9 (autophagy protein ATG9)
- BIT2 (Bit2p)
- BIT61 (Bit61p)
- BZZ1 (Bzz1p)
- CAF40 (CCR4-NOT core subunit CAF40)
- CCR4 (CCR4-NOT core exoribonuclease subunit CCR4)
- CEF1 (Cef1p)
- CEP3 (Cep3p)
- CNL1 (Cnl1p)
- COG1 (Golgi transport complex subunit COG1)
- COG2 (Golgi transport complex subunit COG2)
- COG3 (Golgi transport complex subunit COG3)
- COG4 (Golgi transport complex subunit COG4)
- CRM1 (exportin CRM1)
- DAD2 (Dad2p)
- DAM1 (Dam1p)
- DBF4 (protein serine/threonine kinase activating protein DBF4)
- DHH1 (DExD/H-box ATP-dependent RNA helicase DHH1)
- DID4 (ESCRT-III subunit protein DID4)
- EPO1 (Epo1p)
- EXO84 (exocyst subunit EXO84)
- GCD7 (translation initiation factor eIF2B subunit beta)
- HAP2 (transcription activator HAP2)
- HDA3 (Hda3p)
- HPR1 (Hpr1p)
- HSE1 (ESCRT-0 subunit protein HSE1)
- HSK3 (Hsk3p)
- HSP82 (Hsp90 family chaperone HSP82)
- HYM1 (Hym1p)
- IES5 (Ies5p)
- IPI3 (chromatin-binding/pre-rRNA-processing protein IPI3)
- ISU2 (putative iron-binding protein ISU2)
- IVY1 (Ivy1p)
- KIN1 (serine/threonine protein kinase KIN1)
- LCP5 (small subunit rRNA maturation protein LCP5)
- LDB18 (Ldb18p)
- LPX2 (Lpx2p)
- MAD1 (coiled-coil domain-containing protein MAD1)
- MET28 (Met28p)
- MFT1 (Mft1p)
- MRP4 (mitochondrial 37S ribosomal protein uS2m MRP4)
- MRPL4 (mitochondrial 54S ribosomal protein uL29m MRPL4)
- MRPL40 (mitochondrial 54S ribosomal protein uL24m MRPL40)
- MRPS17 (mitochondrial 37S ribosomal protein uS17m MRPS17)
- MRX12 (Mrx12p)
- MUD2 (Mud2p)
- MYO1 (myosin 1)
- NDC80 (kinetochore-associated Ndc80 complex subunit NDC80)
- NGG1 (histone acetyltransferase NGG1)
- NIP100 (Nip100p)
- NKP2 (Nkp2p)
- NUP57 (FG-nucleoporin NUP57)
- NUP82 (linker nucleoporin NUP82)
- PCF11 (Pcf11p)
- PET123 (mitochondrial 37S ribosomal protein mS26 PET123)
- PET20 (Pet20p)
- PGD1 (Pgd1p)
- PHO92 (mRNA-binding phosphate metabolism regulator)
- PIL1 (lipid-binding protein PIL1)
- PLC1 (phosphatidylinositol phospholipase C)
- PRP3 (U4/U6-U5 snRNP complex subunit PRP3)
- PRP45 (mRNA splicing protein PRP45)
- PRT1 (translation initiation factor eIF3 core subunit b)
- PUF3 (mRNA-binding protein PUF3)
- RBG1 (GTP-binding protein RBG1)
- RHO1 (Rho family GTPase RHO1)
- RHO2 (Rho family GTPase RHO2)
- RIX1 (Rix1p)
- RPT4 (proteasome regulatory particle base subunit RPT4)
- RPT5 (proteasome regulatory particle base subunit RPT5)
- RRD1 (peptidylprolyl isomerase RRD1)
- RRN11 (Rrn11p)
- RRN7 (Rrn7p)
- RSM26 (mitochondrial 37S ribosomal protein mS42 RSM26)
- RTG3 (Rtg3p)
- SAC3 (Sac3p)
- SDS3 (Sds3p)
- SEC23 (GTPase-activating protein SEC23)
- SEN15 (Sen15p)
- SHE3 (She3p)
- SLM1 (phosphatidylinositol 4,5-bisphosphate-binding protein)
- SMC5 (DNA repair ATPase SMC5)
- SMP1 (Smp1p)
- SMY1 (Smy1p)
- SNN1 (Snn1p)
- SNU56 (Snu56p)
- SNX3 (Snx3p)
- SNX4 (Snx4p)
- SOG2 (Sog2p)
- SOH1 (mediator complex subunit SOH1)
- SPC105 (kinetochore-microtubule binding complex subunit SPC105)
- SPC34 (Spc34p)
- SPP382 (mRNA splicing protein SPP382)
- SRO77 (putative Rab GTPase-binding protein SRO77)
- SSO1 (syntaxin)
- STE50 (Ste50p)
- TEA1 (Tea1p)
- TEM1 (Ras family GTPase TEM1)
- TFB1 (TFIIH/NER complex subunit TFB1)
- TFC1 (transcription factor TFIIIC subunit TFC1)
- THI11 (4-amino-5-hydroxymethyl-2-methylpyrimidine phosphate synthase)
- THP2 (Thp2p)
- TMA17 (Tma17p)
- TRS85 (Trs85p)
- TVP23 (Tvp23p)
- UBX6 (Ubx6p)
- USB1 (phosphoric diester hydrolase)
- VAB2 (Vab2p)
- VAC17 (Vac17p)
- VAM7 (Vam7p)
- VPR1 (Vpr1p)
- VPS71 (Vps71p)
- VTS1 (Vts1p)
- YAP6 (Yap6p)
- YBR197C (uncharacterized protein)
- YIL092W (uncharacterized protein)
- YPL077C (uncharacterized protein)
